# KGN

Organism: Homo sapiens
Source: Harmonizome dataset COSMIC Cell Line Gene CNV Profiles
Set type: cell line
Association: gene-cell line associations by copy number variation of gene across cell lines
Measurement: copy number variation by microarray

A immortal human ovary-derived fibroblast cell line cell that has the characteristics: Granulosa cell tumor. Possible to produce progesterone after HCG addition. Cell growth is slow. (Cell Line Ontology, CLO_0051454)

Low copy number (2):
HCG4B, CES1P1
